Organism: Caenorhabditis elegans
Source: Gene Ontology annotations
Aspect: biological process
Evidence codes: IBA biological aspect of ancestor

Genes annotated directly (1):
- wnk-1 (Serine/threonine-protein kinase WNK): involved in, IBA

GO term: positive regulation of potassium ion import across plasma membrane
Any process that activates or increases the frequency, rate or extent of potassium ion import across the plasma membrane.
Identifier: GO:1903288
Synonyms: positive regulation of potassium import; positive regulation of potassium ion uptake; up regulation of potassium import; up regulation of potassium ion import; up regulation of potassium ion uptake; up-regulation of potassium import
Parent terms: is a positive regulation of potassium ion transmembrane transport; is a regulation of potassium ion import
Regulates: positively regulates potassium ion import across plasma membrane
